GO term: sialic acid binding
Species: Bos taurus
Database: Gene Ontology annotations
Description: Binding to a sialic acid, a N- or O- substituted derivative of neuraminic acid, a nine carbon monosaccharide. Sialic acids often occur in polysaccharides, glycoproteins, and glycolipids in animals and bacteria.
Identifier: GO:0033691
Parent terms: is a carboxylic acid binding; is a carbohydrate derivative binding
Aspect: molecular function
Evidence codes: IBA biological aspect of ancestor; IDA direct assay; IEA electronic annotation

Genes annotated directly (4):
- ADIPOQ (adiponectin, C1Q and collagen domain containing): enables, IDA PMID:11382781
- MAG (myelin associated glycoprotein): enables, IEA
- SELE (selectin E): enables, IBA; IEA
- SELP (selectin P): enables, IEA; IBA

Genes annotated directly: enables, IBA (6):
- CD33 (CD33 molecule)
- HMCN2 (hemicentin 2)
- LOC789748 (sialic acid-binding Ig-like lectin 14)
- LOC614923 (sialic acid-binding Ig-like lectin 14)
- LOC618463 (sialic acid-binding Ig-like lectin 5)
- SELL (selectin L)
